GOMF_AMINOPEPTIDASE_ACTIVITY
Mus musculus, MSigDB 2026.2.Mm, GO molecular function

aminopeptidase activity

Exact source: GO:0004177

Members (31):
- Actmap (actin maturation protease)
- Anpep (alanyl aminopeptidase, membrane)
- Aopep (aminopeptidase O)
- Blmh (bleomycin hydrolase)
- Ctsh (cathepsin H)
- Ctsl (cathepsin L)
- Dnpep (aspartyl aminopeptidase)
- Enpep (glutamyl aminopeptidase)
- Erap1 (endoplasmic reticulum aminopeptidase 1)
- F11 (coagulation factor XI)
- Jmjd7 (jumonji domain containing 7)
- Kdm8 (lysine (K)-specific demethylase 8)
- Lap3 (leucine aminopeptidase 3)
- Lnpep (leucyl/cystinyl aminopeptidase)
- Lta4h (leukotriene A4 hydrolase)
- Metap1 (methionyl aminopeptidase 1)
- Metap1d (methionyl aminopeptidase type 1D (mitochondrial))
- Metap2 (methionine aminopeptidase 2)
- Mmp14 (matrix metallopeptidase 14 (membrane-inserted))
- Mmp16 (matrix metallopeptidase 16)
- Naaladl1 (N-acetylated alpha-linked acidic dipeptidase-like 1)
- Npepps (aminopeptidase puromycin sensitive)
- Pepd (peptidase D)
- Plbd1 (phospholipase B domain containing 1)
- Rnpep (arginyl aminopeptidase (aminopeptidase B))
- Rnpepl1 (arginyl aminopeptidase (aminopeptidase B)-like 1)
- Tpp2 (tripeptidyl peptidase II)
- Trhde (TRH-degrading enzyme)
- Xpnpep1 (X-prolyl aminopeptidase (aminopeptidase P) 1, soluble)
- Xpnpep2 (X-prolyl aminopeptidase (aminopeptidase P) 2, membrane-bound)
- Xpnpep3 (X-prolyl aminopeptidase 3, mitochondrial)
